Organism: Mus musculus
Source: Alliance of Genome Resources curated wild-type expression
Aspect: anatomical structure

Genes expressed here (51):
- Pax6 (paired box 6): (TS28, immunohistochemistry) PMID:16765103; (TS25, RNA in situ) PMID:11641222
- Pcp4 (Purkinje cell protein 4): (TS25, RNA in situ) PMID:12609609
- Wnt8b (WNT family member 8B): (TS28, RNA in situ) PMID:15053977; (TS26, RNA in situ) PMID:15053977; 1 more
- Cerk (ceramide kinase): (TS28, RT-PCR) PMID:23142158
- Necab2 (N-terminal EF-hand calcium binding protein 2): (TS25, RNA in situ) PMID:11641222
- Slc25a21 (solute carrier family 25 (mitochondrial oxodicarboxylate carrier), member 21): (TS28, RT-PCR) PMID:19825180
- Rdh11 (retinol dehydrogenase 11): (TS28, RT-PCR) PMID:18326732
- Crb1 (crumbs family member 1, photoreceptor morphogenesis associated): (TS28, RNA in situ) PMID:11744384
- Gtf2ird1 (general transcription factor II I repeat domain-containing 1): (TS26, immunohistochemistry) PMID:12971990; (TS28, knock-in reporter) PMID:17239664
- Cerkl (ceramide kinase-like): (TS28, RT-PCR) PMID:23142158
- Polk (polymerase (DNA directed), kappa): (TS28, RNA in situ) PMID:12509270
- Fgf2 (fibroblast growth factor 2): (TS27, RT-PCR) PMID:11573950
- Wnt5a (WNT family member 5A): (TS28, RNA in situ) PMID:15053977; (TS27, RNA in situ) PMID:15053977; 1 more
- Rgs5 (regulator of G-protein signaling 5): (TS28, knock-in reporter)
- C1qtnf5 (C1q and tumor necrosis factor related protein 5): (TS28, RT-PCR) PMID:17122142
- Zic2 (zinc finger protein of the cerebellum 2): (TS27, RNA in situ) PMID:19449303
- Pitx2 (paired-like homeodomain transcription factor 2): (TS26, immunohistochemistry) PMID:10822271
- Tgfb2 (transforming growth factor, beta 2): (TS27, RNA in situ) PMID:19449303
- Bmp7 (bone morphogenetic protein 7): (TS27, RNA in situ) PMID:19449303
- B130021B11Rik (RIKEN cDNA B130021B11 gene): (TS27, RNA in situ) PMID:19449303
- Rdh12 (retinol dehydrogenase 12): (TS28, RT-PCR) PMID:18326732
- Gpnmb (glycoprotein (transmembrane) nmb): (TS26, RNA in situ) PMID:12638126
- Penk (preproenkephalin): (TS26, RNA in situ) PMID:11180952; (TS27, RNA in situ) PMID:11180952
- Otx1 (orthodenticle homeobox 1): (TS25, RNA in situ) PMID:8101484
- Ccnd3 (cyclin D3): (TS27, RNA in situ) PMID:19449303
- Cdh11 (cadherin 11): (TS26, RNA in situ) PMID:11180952; (TS27, RNA in situ) PMID:11180952
- Dct (dopachrome tautomerase): (TS27, RNA in situ) PMID:9510032; (TS27, RT-PCR) PMID:39293448
- Wnt5b (WNT family member 5B): (TS27, RNA in situ) PMID:15053977; (TS28, RNA in situ) PMID:15053977; 1 more
- Dkk2 (dickkopf WNT signaling pathway inhibitor 2): (TS27, RNA in situ) PMID:15053977
- Tsc22d1 (TSC22 domain family, member 1): (TS27, RNA in situ) PMID:19449303
- Col2a1 (collagen, type II, alpha 1): (TS26, RNA in situ) PMID:9112989
- Slc3a2 (solute carrier family 3 (activators of dibasic and neutral amino acid transport), member 2): (TS28, immunohistochemistry) PMID:31396687
- Ninj1 (ninjurin 1): (TS27, RNA in situ) PMID:19449303
- Acvrl1 (activin A receptor, type II-like 1): (TS28, knock-in reporter)
- Gpsm2 (G-protein signalling modulator 2 (AGS3-like, C. elegans)): (TS28, RNA in situ) PMID:19122831
- Mitf (melanogenesis associated transcription factor): (TS28, RNA in situ) PMID:16765103
- Capn7 (calpain 7): (TS28, knock-in reporter)
- Sod1 (superoxide dismutase 1, soluble): (TS26, immunohistochemistry) PMID:18716442
- Npnt (nephronectin): (TS27, RNA in situ) PMID:19449303
- Dkk3 (dickkopf WNT signaling pathway inhibitor 3): (TS27, RNA in situ) PMID:15053977
- Cdkn1c (cyclin dependent kinase inhibitor 1C): (TS28, RNA in situ) PMID:10446277
- Dkk1 (dickkopf WNT signaling pathway inhibitor 1): (TS27, RNA in situ) PMID:15053977
- Acta2 (actin alpha 2, smooth muscle, aorta): (TS25, immunohistochemistry) PMID:12242711; (TS25, immunohistochemistry) PMID:26212757; 1 more
- Vcl (vinculin): (TS27, RNA in situ) PMID:19449303
- Tcn2 (transcobalamin 2): (TS27, RNA in situ) PMID:19449303
- Optn (optineurin): (TS28, immunohistochemistry) PMID:15607428
- Wnt8a (WNT family member 8A): (TS28, RNA in situ) PMID:15053977; (TS26, RNA in situ) PMID:15053977; 1 more
- Wnt7a (WNT family member 7A): (TS28, RNA in situ) PMID:15053977; (TS26, RNA in situ) PMID:15053977; 1 more
- Adamtsl4 (ADAMTS-like 4): (TS27, RNA in situ) PMID:26405179; (TS28, RNA in situ) PMID:26405179
- Rhbdf1 (rhomboid 5 homolog 1): (TS27, RNA in situ) PMID:19449303
- Ltbp1 (latent transforming growth factor beta binding protein 1): (TS27, RNA in situ) PMID:19449303

Further genes annotated to more specific terms (5):
Cxcl12, Th, Myoc, Cxcl14, Cdh2

Structure: iris
Identifier: EMAPA:19154
Parent terms: part of uvea; part of eye anterior segment
Child terms with annotated genes: iris epithelium (3); iris nerve (2); iris stroma (3)
